dorsal/ventral axis specification (GO:0009950)
Homo sapiens, miEAA, GO Annotations indirect mature

microRNAs (63):
hsa-miR-10a-5p hsa-miR-10b-5p hsa-miR-1229-5p hsa-miR-1260b hsa-miR-127-3p hsa-miR-1343-5p hsa-miR-146a-5p hsa-miR-146b-5p hsa-miR-1470 hsa-miR-197-5p hsa-miR-204-5p hsa-miR-206 hsa-miR-211-5p hsa-miR-27a-3p hsa-miR-27a-5p hsa-miR-3127-3p hsa-miR-3132 hsa-miR-3150a-3p hsa-miR-3175 hsa-miR-328-3p hsa-miR-335-5p hsa-miR-3667-3p hsa-miR-3679-3p hsa-miR-4270 hsa-miR-4287
hsa-miR-4292 hsa-miR-4441 hsa-miR-4469 hsa-miR-4667-3p hsa-miR-4667-5p hsa-miR-4685-3p hsa-miR-4700-5p hsa-miR-4751 hsa-miR-4755-5p hsa-miR-4773 hsa-miR-5006-3p hsa-miR-504-5p hsa-miR-5088-3p hsa-miR-582-3p hsa-miR-623 hsa-miR-6731-5p hsa-miR-6734-3p hsa-miR-6753-5p hsa-miR-6754-5p hsa-miR-6756-3p hsa-miR-6756-5p hsa-miR-6760-5p hsa-miR-6763-5p hsa-miR-6766-5p hsa-miR-6769a-5p
hsa-miR-6769b-5p hsa-miR-6791-5p hsa-miR-6825-5p hsa-miR-6826-3p hsa-miR-6852-5p hsa-miR-6878-5p hsa-miR-6888-5p hsa-miR-7113-5p hsa-miR-7153-5p hsa-miR-744-5p hsa-miR-8085 hsa-miR-8089 hsa-miR-939-5p
